RANITIDINE
Homo sapiens, Probes & Drugs

Targets (28):
- ABCB11 (ATP binding cassette subfamily B member 11): biochemical pActivity 4.29
- ACHE (acetylcholinesterase (Yt blood group)): inhibitor; biochemical pActivity 6.02
- ADRA1A (adrenoceptor alpha 1A): biochemical pActivity 4.73
- ADRA2C (adrenoceptor alpha 2C): biochemical pActivity 4.77
- AMPC: biochemical pActivity 4.25
- ATP4A (ATPase H+/K+ transporting subunit alpha): biochemical pActivity 7.4
- ATP4B (ATPase H+/K+ transporting subunit beta): biochemical pActivity 7.4
- BLM (BLM RecQ like helicase): biochemical pActivity 5.6
- CHRM1 (cholinergic receptor muscarinic 1): biochemical pActivity 5.18
- CHRM2 (cholinergic receptor muscarinic 2): biochemical pActivity 5.42
- CHRM3 (cholinergic receptor muscarinic 3): biochemical pActivity 5.07
- GABRA1 (gamma-aminobutyric acid type A receptor subunit alpha1): biochemical pActivity 4.79
- HIF1A (hypoxia inducible factor 1 subunit alpha): biochemical pActivity 5.4
- HRH2 (histamine receptor H2): antagonist; biochemical pActivity 7.05; drug target
- HRH3 (histamine receptor H3): biochemical pActivity 5.03
- HSD17B10 (hydroxysteroid 17-beta dehydrogenase 10): biochemical pActivity 5.5
- KMT2A (lysine methyltransferase 2A): biochemical pActivity 4.4
- LMNA (lamin A/C): biochemical pActivity 7.1
- MAPT (microtubule associated protein tau): biochemical pActivity 4.9
- MEN1 (menin 1): biochemical pActivity 4.4
- NFKB1 (nuclear factor kappa B subunit 1): biochemical pActivity 6.15
- PTGS1 (prostaglandin-endoperoxide synthase 1): biochemical pActivity 4.84
- PTGS2 (prostaglandin-endoperoxide synthase 2): biochemical pActivity 4.85
- RAD52 (RAD52 DNA repair protein): biochemical pActivity 4.93
- SLC22A1 (solute carrier family 22 member 1): cellular pActivity 4.55
- SLC47A1 (solute carrier family 47 member 1): cellular pActivity 5.08
- SLC6A4 (solute carrier family 6 member 4): biochemical pActivity 5.0
- TSHR (thyroid stimulating hormone receptor): biochemical pActivity 5.1
